# neurodevelopmental disorder with microcephaly, epilepsy, and brain atrophy

Organism: Xenopus laevis
Source: Alliance of Genome Resources disease annotations
Evidence codes: IEA electronic annotation

An autosomal recessive intellectual developmental disorder characterized by global developmental delay, severe intellectual disability with poor or absent speech and autistic stereotypic behaviors, microcephaly, early-onset generalized seizures, and hypotonia that has material basis in homozygous mutation in the TRAPPC6B gene on chromosome 14q21.

Associated genes (2):
- trappc6b.L (trafficking protein particle complex subunit 6B L homeolog): implicated via orthology, IEA based on TRAPPC6B (Hsa)
- trappc6b.S (trafficking protein particle complex subunit 6B S homeolog): implicated via orthology, IEA based on TRAPPC6B (Hsa)

Identifier: DOID:0060934
Synonyms: NEDMEBA; TRAPPC6B-RELATED CONDITION; TRAPPC6B-RELATED NEURODEVELOPMENTAL DISORDER
Parent terms: is a autosomal recessive intellectual developmental disorder
